Organism: Saccharomyces cerevisiae S288C
Source: Saccharomyces Genome Database phenotype annotations

Genes whose perturbation gives this phenotype (2):
- ETP1 (Etp1p): null, classical genetics, Hxt3p accumulates in the plasma membrane after a shift from glucose to ethanol carbon source PMID:19416103
- UBR1 (E3 ubiquitin-protein ligase UBR1): null, classical genetics, deficient in ethanol shock induced ERAD PMID:23988329

Phenotype: protein/peptide accumulation: increased (ethanol)
Parent terms: is a protein/peptide accumulation: increased
